Drosophila lacicola: curated Gene Ontology annotations
Source: UniProt-GOA
Evidence codes: ISS sequence or structural similarity

alcohol dehydrogenase (NAD+) activity (molecular function, GO:0004022)
- Adh1 (Alcohol dehydrogenase): enables, ISS
